SOX14 (SRY-box transcription factor 14)
Homo sapiens, ChEA3 tissue library, brain

Content: genes co-expressed with the factor in samples of this tissue

Co-expressed genes (300):
RP11-350E12.4, RP1-154J13.2, RPF2P2, BP-2168N6.3, ADAM24P, AC006548.19, PBX3, AGXT2, RP11-563H6.1, NPM1P49, VSX2, NKX6-3, INA, CYP4F29P, ELOCP28, CRMP1, SERPINB13, AGGF1P2, COX7CP1, DPYSL3, CELF3, ISLR2, CELSR3, IGLON5, DPYSL5,
ZMIZ1, KIF21B, CYP2T1P, CD1D, GPC2, AGGF1P1, MTHFD1P1, HOXD1, GPR45, GNG2, TTC36, SBK1, XPR1, GRIN2D, PLPPR3, HCST, TUBB2B, KIF26A, ARHGAP33, TUBB3, EBF3, ASB18, L1CAM, NKX1-1, LHX3,
RP11-241J12.3, CACNG4, EFNA2, APC2, LHX4, CACNA1H, NELL1, GALNT14, RP1-315G1.1, FGF14, MAP6, PTPRS, STMN2, PSG6, HDHD3, RP11-548K12.6, NKX6-1, ONECUT2, IGBP1, MAGED4, ACKR1, NCAM1, PLXNA1, HLA-DQB1, ANKS1A,
RAI1, SMPD3, ONECUT3, C1QL4, CAMSAP3, PITPNA, TRIM67, CTD-2575K13.6, AC073476.1, ITGB5, VANGL2, PRRT4, TLCD3B, DCHS1, EIF4G2, MATCAP1, SEMA6C, MAGED4B, UBA1, PRRC2B, PCBP4, NMD3, SREBF2, ZFHX2, NXPH4,
CBFA2T3, NSG1, CYP4F60P, HNRNPDLP2, CNTFR, H1-0, CTD-3088G3.8, GMIP, MAP3K12, AGRN, SHROOM2, TMEM132A, CPD, FBXL19, GTF2IP4, CARMIL3, VAMP7, GPRIN1, FADS2, DPYSL4, PLXNA3, DUSP4, TTYH3, MMP15, GPSM1,
ST8SIA2, P2RX3, MEIS3, SHC2, MAZ, ADAMTS10, LHX1, TUBB2A, PODXL2, NNAT, MARCHF4, DDX53, KDM6B, PRRC2A, BASP1, LA16C-349E11.1, SLC35E2B, CYP26B1, BAG6, DBN1, NOVA2, SLC5A7, VGF, FASN, SKOR2,
EVL, SHOX2, B4GALNT4, ROBO3, HOXB3, HLA-DPB2, NREP, NES, GNAS, LAMP5, AC009977.1, XKR7, CPSF1, PKIA, STRN4, MVD, EEF2, OSCAR, SDC3, MAST2, CAMSAP1, MAPK8, SPACA3, NLGN2, TUBB,
CASK, HOXB5, CELSR2, QRSL1, FAM171A2, RP11-108O10.8, GLRA2, PRR12, KIDINS220, SCRT2, MARCKSL1, SEPTIN3, CDH24, TNKS, RBFOX2, SCN3A, ASIC1, RP11-435F13.2, GRAMD1A, AC255093.1, MAST1, NSG2, DOT1L, FAM133A, YWHAQ,
NEO1, RGMB, RAB1A, AL034550.1, VAT1, MYT1, GSK3B, HOXD3, FIGNL2, MICAL1, ANO8, LDB1, GGACT, MAPT, DLG5, CACNA2D2, AGPAT5, COCH, HCN3, FGD1, RAC3, RAPSN, RP11-174O3.3, RPRM, COX4I1P2,
NGFR, PLPPR1, AP2B1, SELENON, ZBTB12, AFDN, CMPK2, RP4-800G7.1, GPR173, HCN4, LSS, SLIT1, PLEKHA6, FNBP1L, DTX1, ESRRG, ATAT1, TMEM35A, CXXC4, MAB21L1, FSCN1, PARP6, TUBA1A, IGSF3, CRACD,
RP11-629F19.1, DTD1, TINF2, RXFP3, TSSK5P, CHD3, MVB12B, ATP5F1A, TET3, TMEFF1, PIP4K2B, DDX17, WDR82, C22orf23, GDAP1L1, MTCL2, ZCCHC12, SLC13A2, CNTN5, TMCC1, TACR1, WDR6, MN1, ASIC4, FUT7,
CYTH2, ZFTA, SUB1P1, RERE, RNF5, CACNG7, AC104389.1, CDC42, MAB21L2, HMGCS1, MYOM1, ACTG1P23, CCDC184, THSD4, PRKAR2B, RPL21P116, RP11-1134I14.2, CMIP, GOLGA2P7, MICALL1, PLPPR2, FAR2P2, LHFPL4, HOXA5, ADAMTS7
